CENP-A containing chromatin assembly
Caenorhabditis elegans, Gene Ontology annotations

The formation of chromatin containing the histone H3 variant CENP-A to form centromeric chromatin. This specialised chromatin occurs at centromeric region in point centromeres, and the central core in modular centromeres.

Identifier: GO:0034080
Synonyms: CENP-A containing nucleosome assembly at centromere; centromere-specific histone exchange; centromeric DNA replication-independent nucleosome assembly; DNA replication-independent nucleosome assembly at centromere
Parent terms: is a chromatin organization; part of kinetochore assembly
Aspect: biological process
Evidence codes: IBA biological aspect of ancestor

Genes annotated directly (2):
- nasp-1 (Protein NASP homolog 1): involved in, IBA
- nasp-2 (Tetratricopeptide SHNi-TPR domain-containing protein): involved in, IBA
